# regulation of axon guidance (GO:1902667)

Organism: Drosophila melanogaster
Source: FlyEnrichr library GO Biological Process 2018
Set type: genes annotated to a Gene Ontology biological process

Genes (22):
AMPKalpha, CadN, Dora, dsh, Elp3, fz, Lar, Liprin-alpha, mmy, NetA, NetB, pk, PlexA, Ppt1, Rac1, raptor, Rheb, S6k, stan, mTor, Vang, Wnt5
